ABSTRACTION AND MENTAL FLEXIBILITY
Homo sapiens, Enrichr library GWAS Catalog 2025

Set type: genes mapped to variants associated with a trait
Resource: https://www.ebi.ac.uk/gwas

Genes (11):
MIS12, SNTG1, MT4, TENM3, ARGLU1, COL6A3, GHITM, PAK5, RYR1, ESRP1, CYTH2
